Gene list: Proximal spinal muscular atrophy
Species: Homo sapiens
Database: Enrichr library DisGeNET
Set type: genes associated with a disease
Resource: https://www.disgenet.org

Genes (12):
SMN1, SNRPN, BSCL2, STMN1, APOE, SMN2, SETX, SNURF, GARS1, HSPB8, BICD2, LMNA
